Organism: Homo sapiens
Source: miEAA, NPInter mature

microRNAs (66):
hsa-miR-10a-3p hsa-miR-10b-3p hsa-miR-1205 hsa-miR-1302 hsa-miR-130a-3p hsa-miR-130b-3p hsa-miR-136-3p hsa-miR-146b-3p hsa-miR-148a-3p hsa-miR-148b-3p hsa-miR-152-3p hsa-miR-182-3p hsa-miR-27a-3p hsa-miR-27b-3p hsa-miR-28-3p hsa-miR-301a-3p hsa-miR-301b-3p hsa-miR-302a-3p hsa-miR-302b-3p hsa-miR-302c-3p hsa-miR-302d-3p hsa-miR-302e hsa-miR-3065-3p hsa-miR-3169 hsa-miR-3190-5p
hsa-miR-3202 hsa-miR-342-3p hsa-miR-3666 hsa-miR-372-3p hsa-miR-373-3p hsa-miR-378a-3p hsa-miR-378b hsa-miR-378c hsa-miR-379-3p hsa-miR-380-3p hsa-miR-411-3p hsa-miR-422a hsa-miR-4263 hsa-miR-4295 hsa-miR-4298 hsa-miR-432-3p hsa-miR-4320 hsa-miR-454-3p hsa-miR-485-3p hsa-miR-492 hsa-miR-519a-3p hsa-miR-519b-3p hsa-miR-519c-3p hsa-miR-520a-3p hsa-miR-520b-3p
hsa-miR-520c-3p hsa-miR-520d-3p hsa-miR-520e-3p hsa-miR-544a hsa-miR-548l hsa-miR-548n hsa-miR-548t-5p hsa-miR-550a-5p hsa-miR-576-3p hsa-miR-597-5p hsa-miR-607 hsa-miR-649 hsa-miR-661 hsa-miR-708-3p hsa-miR-885-3p hsa-miR-9-5p

microRNA set: HOXB3
